MARK2 (microtubule affinity regulating kinase 2)
Homo sapiens, KEA3, PhosphoNetworks.rawKSI library

Content: substrates found on protein microarrays (PhosphoNetworks)

Substrates (34):
- ASCC1 (activating signal cointegrator 1 complex subunit 1)
- AURKB (aurora kinase B)
- BAD (BCL2 associated agonist of cell death)
- CA5B (carbonic anhydrase 5B)
- CENPA (centromere protein A)
- CREB1 (cAMP responsive element binding protein 1)
- CREB3L1 (cAMP responsive element binding protein 3 like 1)
- EIF2S1 (eukaryotic translation initiation factor 2 subunit alpha)
- EIF4A2 (eukaryotic translation initiation factor 4A2)
- H2BC11 (H2B clustered histone 11)
- HELLS (helicase, lymphoid specific)
- IGF2 (insulin like growth factor 2)
- KHDRBS3 (KH RNA binding domain containing, signal transduction associated 3)
- KRABD5 (KRAB domain containing 5)
- LZTS1 (leucine zipper tumor suppressor 1)
- MIS18BP1 (MIS18 binding protein 1)
- MYRF (myelin regulatory factor)
- NECAB1 (N-terminal EF-hand calcium binding protein 1)
- PHF21B (PHD finger protein 21B)
- POP7 (POP7 ribonuclease P/MRP subunit)
- PTPMT1 (protein tyrosine phosphatase mitochondrial 1)
- SAE1 (SUMO1 activating enzyme subunit 1)
- SOX10 (SRY-box transcription factor 10)
- TXN (thioredoxin)
- UBE2C (ubiquitin conjugating enzyme E2 C)
- UBE2L3 (ubiquitin conjugating enzyme E2 L3)
- VHL (von Hippel-Lindau tumor suppressor)
- WDR45B (WD repeat domain 45B)
- XRCC4 (X-ray repair cross complementing 4)
- ZIC1 (Zic family zinc finger 1)
- ZNF213 (zinc finger protein 213)
- ZNF483 (zinc finger protein 483)
- ZNF565 (zinc finger protein 565)
- ZNF746 (zinc finger protein 746)
